bicellular tight junction
Macaca mulatta, Gene Ontology annotations

An occluding cell-cell junction that is composed of a branching network of sealing strands that completely encircles the apical end of each cell in an epithelial sheet; the outer leaflets of the two interacting plasma membranes are seen to be tightly apposed where sealing strands are present. Each sealing strand is composed of a long row of transmembrane adhesion proteins embedded in each of the two interacting plasma membranes.

Identifier: GO:0005923
Synonyms: zonula occludens
Parent terms: is a tight junction; part of apical junction complex
Aspect: cellular component
Evidence codes: IBA biological aspect of ancestor; IEA electronic annotation; ISS sequence or structural similarity

Genes annotated directly (10):
- ACTN1 (actinin alpha 1): located in, ISS
- ANK3 (ankyrin 3): colocalizes with, IEA
- CXADR (CXADR Ig-like cell adhesion molecule): located in, IEA; ISS | is active in, IBA
- EPCAM (epithelial cell adhesion molecule): located in, IEA; ISS | is active in, IBA
- JAM3 (junctional adhesion molecule 3): located in, IEA | colocalizes with, IEA
- MAGI2 (membrane associated guanylate kinase, WW and PDZ domain containing 2): located in, IEA; ISS
- OCEL1 (occludin/ELL domain containing 1): is active in, IBA
- POPDC2 (popeye domain cAMP effector 2): is active in, IBA
- POPDC3 (popeye domain cAMP effector 3): is active in, IBA
- VAPA (VAMP associated protein A): located in, IEA | colocalizes with, IEA

Genes annotated directly: located in, IEA | is active in, IBA (12):
- OCLN (occludin)
- TJP2 (tight junction protein 2)
- CLDN14 (claudin 14)
- TJP1 (tight junction protein 1)
- CGN (cingulin)
- CLDN11 (claudin 11)
- POF1B (POF1B actin binding protein)
- F11R (F11 receptor)
- CLDN16 (claudin 16)
- MPDZ (multiple PDZ domain crumbs cell polarity complex component)
- FRMD4B (FERM domain containing 4B)
- FRMD4A (FERM domain containing 4A)

Genes annotated directly: located in, IEA (58):
APC ARHGAP17 ARHGEF2 ASH1L CARD14 CCDC85C CCND1 CDK4 CLDN12 CLDN5 CLMP CTNNB1 CYTH1 CYTH3 DLG1 ECT2 ESAM FZD5 ILDR1 ILDR2 JAM2 JAML LIN7A LIN7B LIN7C
LSR MAGI1 MAGI3 MARVELD3 MPP7 NPHP1 PALS1 PARD3 PARD3B PARD6A PARD6B PARD6G PDCD6IP PRKCZ RAB13 RAP2B RAP2C RAPGEF2 RIGI RPGRIP1L SH3BP1 STRN SYMPK TBCD TGFBR1
TRAF4 UBN1 USP53 VASP WNK3 WNK4 WWTR1 YAP1

Genes annotated directly: is active in, IBA | located in, IEA (28):
A0A5F7ZUN3, AMOT, AMOTL1, CDC45, CDH5, CGNL1, CLDN1, CLDN10, CLDN15, CLDN18, CLDN19, CLDN20, CLDN22, CLDN23, CLDN24, CLDN25, CLDN3, CLDN4, CLDN6, CLDN7, CLDN8, F6Z8S4, FRMPD2, IGSF5, MARVELD2,
PATJ, POPDC1, TJP3
